microRNA set: promoter-enhancer loop anchoring activity (GO:0140585)
Species: Homo sapiens
Database: miEAA, GO Annotations indirect mature

microRNAs (55):
- hsa-miR-1229-3p
- hsa-miR-6883-5p
- hsa-miR-6799-5p
- hsa-miR-324-3p
- hsa-miR-149-3p
- hsa-miR-4789-5p
- hsa-miR-650
- hsa-miR-423-5p
- hsa-let-7b-3p
- hsa-miR-92a-3p
- hsa-miR-4722-5p
- hsa-miR-6511a-5p
- hsa-miR-3689b-3p
- hsa-miR-4763-3p
- hsa-miR-486-3p
- hsa-miR-4728-5p
- hsa-miR-3689a-3p
- hsa-miR-3689c
- hsa-miR-1301-3p
- hsa-miR-3184-5p
- hsa-miR-19a-3p
- hsa-miR-5047
- hsa-miR-6805-5p
- hsa-miR-1185-2-3p
- hsa-miR-28-5p
- hsa-miR-6721-5p
- hsa-miR-1827
- hsa-miR-19b-3p
- hsa-miR-6756-5p
- hsa-let-7f-1-3p
- hsa-miR-1233-5p
- hsa-miR-6779-5p
- hsa-miR-193b-3p
- hsa-miR-6785-5p
- hsa-miR-7106-5p
- hsa-miR-3612
- hsa-miR-6780a-5p
- hsa-miR-1273h-5p
- hsa-miR-30b-3p
- hsa-miR-4688
- hsa-let-7f-2-3p
- hsa-miR-2467-3p
- hsa-miR-484
- hsa-miR-6778-5p
- hsa-miR-3944-5p
- hsa-miR-1207-5p
- hsa-miR-4660
- hsa-miR-98-3p
- hsa-miR-3139
- hsa-miR-6766-5p
- hsa-miR-708-5p
- hsa-miR-1185-1-3p
- hsa-miR-6743-5p
- hsa-miR-1910-3p
- hsa-let-7a-3p
